coronary sinus valve morphogenesis
Gallus gallus, Gene Ontology annotations

The process in which the structure of the coronary sinus valve is generated and organized.

Identifier: GO:0003182
Parent terms: is a heart valve morphogenesis; part of coronary sinus valve development
Aspect: biological process
Evidence codes: IEA electronic annotation

Genes annotated directly (1):
- NOTCH1 (notch 1): involved in, IEA
